DYNORPHIN B
Homo sapiens, Probes & Drugs

Targets (7):
- MAPK10 (mitogen-activated protein kinase 10): cellular pActivity 7.06
- MAPK8 (mitogen-activated protein kinase 8): cellular pActivity 7.06
- MAPK9 (mitogen-activated protein kinase 9): cellular pActivity 7.06
- MRGPRX2 (MAS related GPR family member X2): cellular pActivity 5.08
- OPRD1 (opioid receptor delta 1): agonist; biochemical pActivity 7.8
- OPRK1 (opioid receptor kappa 1): agonist, partial agonist; biochemical pActivity 9.0
- OPRM1 (opioid receptor mu 1): agonist; biochemical pActivity 8.5
